GO term: monoatomic ion channel activity
Species: Candida tropicalis MYA-3404
Database: Gene Ontology annotations
Description: Enables the facilitated diffusion of a monoatomic ion (by an energy-independent process) by passage through a transmembrane aqueous pore or channel without evidence for a carrier-mediated mechanism. May be either selective (it enables passage of a specific ion only) or non-selective (it enables passage of two or more ions of same charge but different size).
Identifier: GO:0005216
Parent terms: is a monoatomic ion transmembrane transporter activity; is a channel activity
Child terms with annotated genes: voltage-gated monoatomic ion channel activity (6); monoatomic anion channel activity (5); monoatomic cation channel activity (10)
Aspect: molecular function
Evidence codes: IEA electronic annotation

Genes annotated directly: enables, IEA (6):
GEF2, CTRG_02741, HSP30, CTRG_02313, CCH1, HSP31

Further genes annotated to more specific terms (11):
- ATP1 (F1F0 ATP synthase subunit alpha)
- ATP16 (F1F0 ATP synthase subunit delta)
- ATP2 (F1F0 ATP synthase subunit beta)
- ATP3 (F1F0 ATP synthase subunit gamma)
- ATP5 (F1F0 ATP synthase subunit 5)
- MID1 (Mid1p)
- POR1 (porin)
- TOK1 (Tok1p)
- TOM40 (Tom40p)
- VMA7 (H(+)-transporting V1 sector ATPase subunit F)
- WAL1 (actin-binding protein)
